# QUIPAZINE

Organism: Homo sapiens
Source: Probes & Drugs

Targets (30):
- ADRB1 (adrenoceptor beta 1): cellular pActivity 5.22
- ADRB2 (adrenoceptor beta 2): biochemical pActivity 5.54
- ALDH1A1 (aldehyde dehydrogenase 1 family member A1): biochemical pActivity 4.45
- CHRM1 (cholinergic receptor muscarinic 1): biochemical pActivity 4.92
- CYP1A2 (cytochrome P450 family 1 subfamily A member 2): biochemical pActivity 5.9
- CYP3A4 (cytochrome P450 family 3 subfamily A member 4): biochemical pActivity 7.4
- DRD2 (dopamine receptor D2): biochemical pActivity 5.41
- HSD17B10 (hydroxysteroid 17-beta dehydrogenase 10): biochemical pActivity 4.4
- HTR1A (5-hydroxytryptamine receptor 1A): biochemical pActivity 6.64
- HTR1B (5-hydroxytryptamine receptor 1B): biochemical pActivity 6.64
- HTR1D (5-hydroxytryptamine receptor 1D): biochemical pActivity 6.64
- HTR1F (5-hydroxytryptamine receptor 1F): biochemical pActivity 6.64
- HTR2A (5-hydroxytryptamine receptor 2A): agonist, inhibitor; biochemical pActivity 6.9
- HTR2B (5-hydroxytryptamine receptor 2B): agonist; biochemical pActivity 7.1
- HTR2C (5-hydroxytryptamine receptor 2C): agonist; biochemical pActivity 6.6
- HTR3A (5-hydroxytryptamine receptor 3A): agonist; biochemical pActivity 9.0; cellular pActivity 8.06
- HTR3B (5-hydroxytryptamine receptor 3B): agonist; biochemical pActivity 9.0; cellular pActivity 8.06
- HTR3C (5-hydroxytryptamine receptor 3C): biochemical pActivity 9.04; cellular pActivity 8.85
- HTR3D (5-hydroxytryptamine receptor 3D): biochemical pActivity 9.04; cellular pActivity 8.85
- HTR3E (5-hydroxytryptamine receptor 3E): biochemical pActivity 9.04; cellular pActivity 8.85
- HTR6 (5-hydroxytryptamine receptor 6): inhibitor; biochemical pActivity 5.44
- HTR7 (5-hydroxytryptamine receptor 7): biochemical pActivity 5.52
- HTT (huntingtin): biochemical pActivity 4.45
- KDM4E (lysine demethylase 4E): biochemical pActivity 4.6
- MAPK1 (mitogen-activated protein kinase 1): biochemical pActivity 7.2
- NFO: biochemical pActivity 4.5
- PMP22 (peripheral myelin protein 22): biochemical pActivity 4.12
- SLC22A2 (solute carrier family 22 member 2): biochemical pActivity 5.3
- SLC6A4 (solute carrier family 6 member 4): inhibitor; biochemical pActivity 7.52
- TDP1 (tyrosyl-DNA phosphodiesterase 1): biochemical pActivity 6.45
